kinesin binding
Homo sapiens, Harmonizome dataset GO Molecular Function Annotations 2023

Interacting selectively and non-covalently and stoichiometrically with kinesin, a member of a superfamily of microtubule-based motor proteins that perform force-generating tasks such as organelle transport and chromosome segregation. (Gene Ontology, GO_0019894)

Link: http://amigo.geneontology.org/amigo/term/GO:0019894
Set type: molecular function
Association: gene-molecular function associations from curated gene annotations
Measurement: association by literature curation

Genes (32):
- ACTB (actin beta)
- CROCC (ciliary rootlet coiled-coil, rootletin)
- TOR1A (torsin family 1 member A)
- SNCA (synuclein alpha)
- SPAG9 (sperm associated antigen 9)
- PRC1 (protein regulator of cytokinesis 1)
- KIFBP (kinesin family binding protein)
- RAB29 (RAB29, member RAS oncogene family)
- ATCAY (ATCAY kinesin light chain interacting caytaxin)
- PLEKHM2 (pleckstrin homology and RUN domain containing M2)
- TOR1B (torsin family 1 member B)
- CLSTN1 (calsyntenin 1)
- AP1G1 (adaptor related protein complex 1 subunit gamma 1)
- KIF18B (kinesin family member 18B)
- NEK6 (NIMA related kinase 6)
- SACK1D (scaffolding CK1 anchoring protein D)
- AP1AR (adaptor related protein complex 1 associated regulatory protein)
- SPTBN5 (spectrin beta, non-erythrocytic 5)
- MAPK8IP1 (mitogen-activated protein kinase 8 interacting protein 1)
- KIFAP3 (kinesin associated protein 3)
- MAPK8IP3 (mitogen-activated protein kinase 8 interacting protein 3)
- ARHGEF10 (Rho guanine nucleotide exchange factor 10)
- KLC3 (kinesin light chain 3)
- TTBK2 (tau tubulin kinase 2)
- KIF1B (kinesin family member 1B)
- IFT88 (intraflagellar transport 88)
- CIMAP3 (ciliary microtubule associated protein 3)
- KLC1 (kinesin light chain 1)
- KLC4 (kinesin light chain 4)
- MAPK8IP2 (mitogen-activated protein kinase 8 interacting protein 2)
- KLC2 (kinesin light chain 2)
- NEFH (neurofilament heavy chain)
